Organism: Homo sapiens
Source: miEAA, GO Annotations indirect mature

microRNAs (42):
hsa-let-7b-5p, hsa-miR-1207-5p, hsa-miR-1228-5p, hsa-miR-1262, hsa-miR-137-3p, hsa-miR-146b-5p, hsa-miR-181c-5p, hsa-miR-186-5p, hsa-miR-1909-3p, hsa-miR-193b-3p, hsa-miR-199b-5p, hsa-miR-19a-3p, hsa-miR-20a-5p, hsa-miR-218-5p, hsa-miR-221-3p, hsa-miR-222-3p, hsa-miR-25-5p, hsa-miR-3180, hsa-miR-3180-3p, hsa-miR-3196, hsa-miR-335-5p, hsa-miR-342-5p, hsa-miR-34a-5p, hsa-miR-4305, hsa-miR-4490,
hsa-miR-4504, hsa-miR-4524b-3p, hsa-miR-4701-3p, hsa-miR-4763-3p, hsa-miR-4774-5p, hsa-miR-4781-5p, hsa-miR-486-3p, hsa-miR-517-5p, hsa-miR-549a-3p, hsa-miR-5684, hsa-miR-658, hsa-miR-6721-5p, hsa-miR-6722-3p, hsa-miR-6736-5p, hsa-miR-6816-5p, hsa-miR-6823-5p, hsa-miR-8063

microRNA set: positive regulation of vascular associated smooth muscle cell differentiation (GO:1905065)
